microRNA set: basal protein localization (GO:0045175)
Species: Homo sapiens
Database: miEAA, GO Annotations indirect mature

microRNAs (42):
- hsa-miR-6740-3p
- hsa-miR-5197-3p
- hsa-miR-7154-5p
- hsa-miR-4295
- hsa-miR-6819-3p
- hsa-miR-183-5p
- hsa-miR-877-3p
- hsa-miR-16-2-3p
- hsa-miR-23c
- hsa-miR-23b-3p
- hsa-miR-6864-3p
- hsa-miR-4662a-3p
- hsa-miR-6877-3p
- hsa-miR-433-3p
- hsa-miR-873-3p
- hsa-miR-301a-3p
- hsa-miR-488-3p
- hsa-miR-3672
- hsa-miR-429
- hsa-miR-6843-3p
- hsa-miR-1183
- hsa-miR-4635
- hsa-miR-200c-3p
- hsa-miR-200b-3p
- hsa-miR-23a-3p
- hsa-miR-7159-3p
- hsa-miR-141-3p
- hsa-miR-32-5p
- hsa-miR-130a-3p
- hsa-miR-301b-3p
- hsa-miR-200a-3p
- hsa-miR-6848-3p
- hsa-miR-130a-5p
- hsa-miR-195-3p
- hsa-miR-8081
- hsa-miR-26b-5p
- hsa-miR-33a-5p
- hsa-miR-3977
- hsa-miR-130b-3p
- hsa-miR-3666
- hsa-miR-155-5p
- hsa-miR-454-3p
